# ethanolamine-phosphate cytidylyltransferase activity

Organism: Xenopus tropicalis
Source: Gene Ontology annotations
Aspect: molecular function
Evidence codes: IBA biological aspect of ancestor; IEA electronic annotation

Catalysis of the reaction: CTP + ethanolamine phosphate = diphosphate + CDP-ethanolamine.

Genes annotated directly (1):
- pcyt2 (phosphate cytidylyltransferase 2, ethanolamine): enables, IEA; IBA

Identifier: GO:0004306
Synonyms: CTP:ethanolamine-phosphate cytidylyltransferase activity; phosphoethanolamine cytidylyltransferase activity
Parent terms: is a cytidylyltransferase activity
